# GOBP_MAPK_CASCADE

Organism: Mus musculus
Source: MSigDB 2026.2.Mm, GO biological process

MAPK cascade

Members (861):
Abca7, Abcc9, Abl1, Abl2, Ace2, Ackr3, Acta2, Adam17, Adam8, Adam9, Adcyap1, Adipoq, Adora1, Adora2a, Adra1a, Adra1b, Adra2a, Adra2b, Adra2c, Adrb2, Adrb3, Ager, Agt, Aida, Ajuba,
Akap12, Akap13, Akt1, Alkal1, Alkal2, Alox12b, Alox15, Angpt1, Ankrd26, Apc, Apela, Apip, Apoe, App, Ar, Araf, Arhgap8, Arhgef5, Arl6ip5, Arrb1, Arrb2, Ash1l, Atf2, Atf3, Atf7,
Atp1a3, Atp6ap2, Atp6v0c, Avpi1, Avpr1b, Axin1, Bank1, Bcar3, Becn1, Birc7, Blvra, Bmp2, Bmp4, Bmper, Bnip2, Braf, Brap, Btla, Btn2a2, C1ql4, C1qtnf1, C1qtnf2, C1qtnf3, C3, C5ar1,
Calcr, Camk2d, Card9, Cartpt, Casr, Cav1, Cav2, Cav3, Cavin3, Cblc, Cbs, Ccdc88c, Cckbr, Ccl11, Ccl19, Ccl21a, Ccl21b, Ccl3, Ccl5, Ccn1, Ccn2, Ccnq, Ccr1, Ccr1l1, Ccr2,
Ccr3, Ccr5, Ccr7, Cd24a, Cd27, Cd2ap, Cd300a, Cd36, Cd3e, Cd4, Cd40, Cd44, Cd74, Cd81, Cd84, Cdc42, Cdc42ep5, Cdc42se1, Cdh2, Cdk10, Cdk12, Cdk5rap3, Cdon, Ceacam1, Ceacam2,
Cflar, Chi3l1, Chrna10, Chrna7, Chrna9, Cib1, Clcf1, Clec7a, Cmtm7, Cnksr3, Cntf, Cntnap2, Cops5, Cracr2a, Crhr2, Cripto, Crk, Crkl, Cryab, Cryba1, Csf1r, Csk, Cspg4, Ctnnb1, Ctsh,
Cx3cl1, Cxcl12, Cxcl17, Cxcr2, Cxcr4, Cyld, Cysltr2, Dab2, Dab2ip, Dact1, Dag1, Daxx, Dbndd2, Dcc, Ddr2, Dennd2b, Dhx33, Dixdc1, Dkk1, Dlg1, Dmd, Dnaja1, Dnajc27, Dok1, Dok2,
Dok4, Dok5, Drd2, Drd4, Dsc2, Dsg3, Dstyk, Dusp1, Dusp10, Dusp13b, Dusp15, Dusp16, Dusp19, Dusp2, Dusp22, Dusp26, Dusp29, Dusp3, Dusp4, Dusp5, Dusp6, Dusp7, Dusp8, Dusp9, Dvl2,
Dvl3, Dynlt1b, E130311K13Rik, Ece1, Eda2r, Edar, Edn1, Edn3, Ednra, Efna1, Egf, Egfr, Eif2ak2, Eif3a, Emilin1, Epgn, Epha2, Epha4, Epha7, Epha8, Ephb1, Ephb2, Epo, Epor, Erbb2,
Erbb3, Erbb4, Ercc6, Ern1, Ern2, Erp29, Errfi1, Esr1, Esr2, Ezh2, Ezr, F2r, F2rl1, Fam3c, Fam83d, Fas, Fbln1, Fbxo21, Fbxo31, Fbxw7, Fcer1a, Fcgr2b, Fem1a, Fem1al, Fermt2,
Ffar4, Fga, Fgb, Fgd2, Fgd4, Fgf1, Fgf10, Fgf12, Fgf13, Fgf14, Fgf15, Fgf16, Fgf17, Fgf18, Fgf2, Fgf20, Fgf21, Fgf22, Fgf23, Fgf3, Fgf4, Fgf5, Fgf6, Fgf7, Fgf8,
Fgf9, Fgfbp3, Fgfr1, Fgfr2, Fgfr3, Fgfr4, Fgg, Fktn, Flcn, Flt1, Flt4, Fn1, Foxm1, Foxo1, Fpr2, Fpr3, Frs2, Fshr, Fzd10, Fzd4, Fzd5, Fzd7, Fzd8, Gab1, Gab3,
Gadd45a, Gadd45b, Gadd45g, Garem1, Gas6, Gba1, Gcg, Gcnt2, Gdf15, Gdf6, Gfral, Ghr, Ghrl, Glipr2, Gm12610, Gm28040, Gnai2, Gpbar1, Gper1, Gpnmb, Gpr146, Gpr183, Gpr37, Gpr37l1, Gpr39,
Gpr55, Gpr75, Gps2, Grap, Grap2, Grb10, Grb2, Grik2, Grin1, Grin2b, Grk2, Grm1, Grm4, Grm5, Gsdme, Gsk3b, Gsn, Gstp1, Gstp2, Gstp3, Hacd3, Hand2, Havcr2, Hcrtr1, Hdac3,
Hesx1, Hgf, Hipk2, Hipk3, Hmgb1, Hmgcr, Hras, Hrh4, Hsf1, Hspa12b, Hsph1, Htr2a, Htr2b, Htr2c, Iapp, Icam1, Id1, Igf1, Igf1r, Igf2, Igfbp3, Igfbp4, Igfbp6, Ighe, Ighm,
Il11, Il1a, Il1b, Il1r1, Il1rap, Il1rn, Il3, Il34, Il6, Il6ra, Ilk, Inava, Inhba, Inppl1, Ins1, Ins2, Insr, Iqgap1, Iqgap3, Irak1, Irak3, Irak4, Itch, Itga1, Itgav,
Itgb1bp1, Itgb3, Itpkb, Itpripl1, Jak2, Jcad, Jun, Kars1, Kcnj8, Kcnn4, Kdr, Kiss1r, Kit, Kitl, Kl, Klb, Klf4, Klhdc10, Klhl31, Kras, Ksr1, Ksr2, L1cam, Lamtor1, Lamtor2,
Lamtor3, Laptm5, Lat, Lax1, Lbh, Lck, Lemd2, Lep, Lepr, Lif, Lilra5, Lmnb1, Lmo3, Lpar1, Lpar2, Lpar3, Lrp1, Lrrk2, Ltbr, Lyn, Madd, Maged1, Magi3, Map1lc3a, Map2k1,
Map2k2, Map2k3, Map2k4, Map2k5, Map2k6, Map2k7, Map3k1, Map3k10, Map3k11, Map3k12, Map3k13, Map3k14, Map3k15, Map3k2, Map3k20, Map3k21, Map3k3, Map3k4, Map3k5, Map3k6, Map3k7, Map3k8, Map3k9, Map4k1, Map4k2,
Map4k3, Map4k4, Map4k5, Mapk1, Mapk10, Mapk11, Mapk12, Mapk13, Mapk14, Mapk15, Mapk3, Mapk4, Mapk6, Mapk7, Mapk8, Mapk8ip1, Mapk8ip2, Mapk8ip3, Mapk9, Mapkapk2, Mapkapk3, Mapkbp1, Marco, Marveld3, Mbip,
Mbp, Mc5r, Mdfi, Mdfic, Mecom, Mef2a, Mef2c, Men1, Met, Mfhas1, Mid1, Mif, Mink1, Mir504, Mos, Mst1r, Mt3, Mturn, Muc20, Myc, Myd88, Mydgf, Myh9, Mylk2, Myoc,
Nagk, Naip1, Naip2, Naip5, Naip6, Nampt, Nbr1, Nck1, Ncor1, Ndrg2, Ndrg4, Ndst1, Necab2, Nek10, Nelfe, Nenf, Neurl3, Nf1, Nf2, Nfkb1, Ngf, Ngfr, Nherf1, Nkd1, Nlk,
Nlrp12, Nlrp6, Nmnat1, Nod1, Nod2, Nodal, Notch1, Notch2, Nox1, Nox4, Npffr2, Nphs1, Npnt, Nppa, Nppb, Npr2, Nps, Npsr1, Nptn, Npy, Npy5r, Nqo2, Nr2c2, Nrg1, Nrk,
Nrp1, Nrxn1, Ntf3, Ntrk1, Ntrk2, Ntrk3, Ntsr2, Nup62, Oprk1, Oprm1, Or2at4, Osm, Oxtr, P2rx7, P2ry1, P2ry6, Pabpn1, Pafah1b1, Pak1, Pak2, Pak3, Pak4, Pak5, Pak6, Paqr3,
Pbk, Pbp2, Pdcd10, Pdcd4, Pde6g, Pde6h, Pde8a, Pde8b, Pdgfa, Pdgfb, Pdgfc, Pdgfd, Pdgfra, Pdgfrb, Pea15a, Pebp1, Pecam1, Peli2, Per1, Phb1, Phb2, Phlpp1, Pik3cb, Pik3cg, Pik3r2,
Pik3r5, Pik3r6, Pin1, Pin1rt1, Pja2, Pkhd1, Pla2g5, Plcb1, Plcg2, Plvap, Pou4f2, Pp2d1, Pparg, Ppef2, Ppia, Ppm1l, Ppp5c, Pramel7, Prdm11, Prdm15, Prdx1, Prdx2, Prkca, Prkcd, Prkce,
Prkcz, Prkd2, Prkn, Prmt1, Prmt5, Prnp, Prok1, Prxl2c, Psap, Psca, Psen1, Psmd10, Ptafr, Pten, Ptger2, Ptger4, Ptk2, Ptk2b, Ptpn1, Ptpn11, Ptpn2, Ptpn22, Ptpn5, Ptpn6, Ptprc,
Ptprj, Ptprr, Pxn, Pycard, Qars1, Rac1, Raf1, Ramp3, Ranbp9, Rap1a, Rap1b, Rap1gds1, Rap2a, Rapgef1, Rapgef2, Rara, Rasgrf1, Rasgrp1, Rassf2, Rb1cc1, Rbx1, Rell1, Rell2, Ren1, Ret,
Rgs14, Rgs2, Rhbdd3, Ripk1, Ripk2, Rit2, Rnf13, Rnf149, Rnf41, Robo1, Rock1, Rock2, Ror2, Ros1, Rps6ka6, Rras, Ryk, Sash1, Sbk2, Sbno1, Scg2, Scimp, Sema4c, Sema6a, Sema7a,
Serpinf2, Sfrp1, Sfrp2, Sfrp4, Sfrp5, Sh2b3, Sh3gl2, Sh3rf1, Sh3rf2, Sh3rf3, Shank3, Shc1, Shoc2, Sirpa, Sirt3, Sla, Slamf1, Slc30a10, Slco3a1, Smad1, Smad3, Smad4, Smpd1, Sod1, Sorbs3,
Sox2, Sox9, Spag9, Sphk1, Spi1, Spred1, Spred2, Spred3, Spry1, Spry2, Spry4, Src, Sstr4, Stk25, Stk3, Stk38, Stk39, Stk4, Stk40, Stmn3, Stradb, Stub1, Styx, Styxl2, Syk,
Syngap1, Synj2bp, Tab1, Tab2, Tab3, Taok1, Taok2, Taok3, Tbc1d10c, Tbx1, Tek, Tff2, Tgfa, Tgfb1, Tgfb2, Tgfb3, Thbs1, Thpo, Tiam1, Timp2, Tirap, Tlr13, Tlr2, Tlr3, Tlr4,
Tlr6, Tlr7, Tlr9, Tnf, Tnfaip8l3, Tnfrsf11a, Tnfrsf14, Tnfrsf19, Tnfsf11, Tnik, Tnip1, Tnxb, Tpbg, Tpbpa, Tpd52l1, Traf2, Traf4, Traf6, Traf7, Trem2, Trib1, Trib3, Trim12c, Trim30a, Trim30c,
Trim30d, Trim5, Trp73, Trpv4, Tsc2, Uchl1, Ulk4, Unc5cl, Vangl2, Vegfa, Vegfb, Vrk2, Vrk3, Wdr54, Wnk2, Wnk4, Wnt16, Wnt4, Wnt5a, Wnt7a, Wnt7b, Wwc1, Xbp1, Xiap, Ywhae,
Ywhaz, Zap70, Zc3h12a, Zdhhc17, Zeb2, Zfp110, Zfp36, Zfp36l1, Zfp36l2, Zfp622, Zmynd11

Exact source: GO:0000165
